carbohydrate derivative catabolic process
Bos taurus, Gene Ontology annotations

The chemical reactions and pathways resulting in the breakdown of carbohydrate derivative.

Identifier: GO:1901136
Synonyms: carbohydrate derivative breakdown; carbohydrate derivative catabolism; carbohydrate derivative degradation
Parent terms: is a catabolic process; is a carbohydrate derivative metabolic process
Child terms with annotated genes: aminoglycan catabolic process (31); glycoprotein catabolic process (32); lipopolysaccharide catabolic process (1); ribonucleotide catabolic process (54); glycolipid catabolic process (16); glycerol-3-phosphate catabolic process (1); amino sugar catabolic process (13); deoxyribose phosphate catabolic process (18); glycosyl compound catabolic process (17)
Aspect: biological process
Evidence codes: IEA electronic annotation

Genes annotated directly (1):
- IDS (iduronate 2-sulfatase): involved in, IEA

Further genes annotated to more specific terms (147):
- A0A3Q1MQJ9
- A0ABI0P0L4
- ADA (adenosine deaminase)
- ADA2 (adenosine deaminase 2)
- ADAMTS12 (ADAM metallopeptidase with thrombospondin type 1 motif 12)
- ADAMTS20 (ADAM metallopeptidase with thrombospondin type 1 motif 20)
- ADAMTS4 (ADAM metallopeptidase with thrombospondin type 1 motif 4)
- ADPGK (ADP dependent glucokinase)
- ALDH1A1 (aldehyde dehydrogenase 1 family member A1)
- ALDOA (aldolase, fructose-bisphosphate A)
- ALDOB (aldolase, fructose-bisphosphate B)
- ALDOC (aldolase, fructose-bisphosphate C)
- AMDHD2 (amidohydrolase domain containing 2)
- AMPD3 (adenosine monophosphate deaminase 3)
- AOAH (acyloxyacyl hydrolase)
- BPGM (bisphosphoglycerate mutase)
- CD44 (CD44 molecule)
- CDA (cytidine deaminase)
- CEMIP2 (cell migration inducing hyaluronidase 2)
- CHI3L1 (chitinase 3 like 1)
- CHIA (chitinase acidic)
- CTBS (chitobiase)
- CTSV (cathepsin V)
- DCTPP1 (dCTP pyrophosphatase 1)
- DERA (deoxyribose-phosphate aldolase)
- DPYD (dihydropyrimidine dehydrogenase)
- DUT (deoxyuridine triphosphatase)
- E1B959
- E1BBU8
- EDEM3 (ER degradation enhancing alpha-mannosidase like protein 3)
- ENO1 (enolase 1)
- ENO2 (enolase 2)
- ENO3 (enolase 3)
- ENO4 (enolase 4)
- ENPP4 (ectonucleotide pyrophosphatase/phosphodiesterase 4)
- ENTPD5 (ectonucleoside triphosphate diphosphohydrolase 5 (inactive))
- F1MKA7
- F1MVE6
- FBXO2 (F-box protein 2)
- FBXO6 (F-box protein 6)
- FGF2 (fibroblast growth factor 2)
- FUCA1 (alpha-L-fucosidase 1)
- FUCA2 (alpha-L-fucosidase 2)
- GALC (galactosylceramidase)
- GALNS (galactosamine (N-acetyl)-6-sulfatase)
- GAPDH (glyceraldehyde-3-phosphate dehydrogenase)
- GAPDHS (glyceraldehyde-3-phosphate dehydrogenase, spermatogenic)
- GBA1 (glucosylceramidase beta 1)
- GBA2 (glucosylceramidase beta 2)
- GBA3 (glucosylceramidase beta 3)
- GCK (glucokinase)
- GDA (guanine deaminase)
- GLA (galactosidase alpha)
- GLB1 (galactosidase beta 1)
- GM2A (ganglioside GM2 activator)
- GNPDA1 (glucosamine-6-phosphate deaminase 1)
- GNPDA2 (glucosamine-6-phosphate deaminase 2)
- GNS (glucosamine (N-acetyl)-6-sulfatase)
- GPC1 (glypican 1)
- GPD1 (glycerol-3-phosphate dehydrogenase 1)
- GPI (glucose-6-phosphate isomerase)
- GUSB (glucuronidase beta)
- HEXA (hexosaminidase subunit alpha)
- HEXB (hexosaminidase subunit beta)
- HGSNAT (heparan-alpha-glucosaminide N-acetyltransferase)
- HINT1 (histidine triad nucleotide binding protein 1)
- HK1 (hexokinase 1)
- HK2 (hexokinase 2)
- HK3 (hexokinase 3)
- HKDC1 (hexokinase domain containing 1)
- HMMR (hyaluronan mediated motility receptor)
- HPRT1 (hypoxanthine phosphoribosyltransferase 1)
- HPSE (heparanase)
- HYAL1 (hyaluronidase 1)
- HYAL2 (hyaluronidase 2)
- HYAL3 (hyaluronidase 3)
- HYAL4 (hyaluronidase 4)
- IDUA (alpha-L-iduronidase)
- ITPA (inosine triphosphatase)
- LOC100138271 (oviduct-specific glycoprotein-like)
- LOC101904377 (beta-glucuronidase-like)
- LOC112447087 (bisphosphoglycerate mutase)
- LOC508086 (F-box only protein 27)
- LOC509761 (hyaluronidase PH-20)
- LOC786995 (F-box only protein 27-like)
- LOC790312 (purine nucleoside phosphorylase)
- LYG2 (lysozyme g2)
- LYVE1 (lymphatic vessel endothelial hyaluronan receptor 1)
- MANBA (mannosidase beta)
- MAPDA (N6-Methyl-AMP deaminase)
- MMP12 (matrix metallopeptidase 12)
- NAGA (alpha-N-acetylgalactosaminidase)
- NAGK (N-acetylglucosamine kinase)
- NAGLU (N-acetyl-alpha-glucosaminidase)
- NCCRP1 (NCCRP1, F-box associated domain containing)
- NEU1 (neuraminidase 1)
- NEU2 (neuraminidase 2)
- NEU3 (neuraminidase 3)
- NEU4 (neuraminidase 4)
- NGLY1 (N-glycanase 1)
- NPL (N-acetylneuraminate pyruvate lyase)
- NT5C (5', 3'-nucleotidase, cytosolic)
- NT5C1A (5'-nucleotidase, cytosolic IA)
- NT5C2 (5'-nucleotidase, cytosolic II)
- NT5E (5'-nucleotidase ecto)
- NT5M (5',3'-nucleotidase, mitochondrial)
- NUDT16 (nudix hydrolase 16)
- NUDT18 (nudix hydrolase 18)
- OVGP1 (oviductal glycoprotein 1)
- PDE2A (phosphodiesterase 2A)
- PDE4A (phosphodiesterase 4A)
- PDE4C (phosphodiesterase 4C)
- PDE5A (phosphodiesterase 5A)
- PDE8A (phosphodiesterase 8A)
- PDE8B (phosphodiesterase 8B)
- PDE9A (phosphodiesterase 9A)
- PFKFB2 (6-phosphofructo-2-kinase/fructose-2,6-biphosphatase 2)
- PFKL (phosphofructokinase, liver type)
- PFKM (phosphofructokinase, muscle)
- PFKP (phosphofructokinase, platelet)
- PGAM1 (phosphoglycerate mutase 1)
- PGAM2 (phosphoglycerate mutase 2)
- PGK1 (phosphoglycerate kinase 1)
- PGK2 (phosphoglycerate kinase 2)
- PGLYRP1 (peptidoglycan recognition protein 1)
- PGLYRP2 (peptidoglycan recognition protein 2)
- PGLYRP3 (peptidoglycan recognition protein 3)
- PGLYRP4 (peptidoglycan recognition protein 4)
- PKLR (pyruvate kinase L/R)
- PKM (pyruvate kinase M1/2)
- PNLIPRP2 (pancreatic lipase related protein 2)
- PNP (purine nucleoside phosphorylase)
- RENBP (renin binding protein)
- SAMHD1 (SAM and HD domain containing deoxynucleoside triphosphate triphosphohydrolase 1)
- SGSH (N-sulfoglucosamine sulfohydrolase)
- SLC9A1 (solute carrier family 9 member A1)
- SPAM1 (sperm adhesion molecule 1)
- STAB2 (stabilin 2)
- SULF1 (sulfatase 1)
- SULF2 (sulfatase 2)
- TGFB1 (transforming growth factor beta 1)
- TPI1 (triosephosphate isomerase 1)
- UCP2 (uncoupling protein 2)
- UPB1 (beta-ureidopropionase 1)
- UPP1 (uridine phosphorylase 1)
- UPP2 (uridine phosphorylase 2)
- URAD (ureidoimidazoline (2-oxo-4-hydroxy-4-carboxy-5-) decarboxylase)
